GO term: acetyl-CoA biosynthetic process
Species: Candida albicans SC5314
Database: Gene Ontology annotations
Description: The chemical reactions and pathways resulting in the formation of acetyl-CoA, a derivative of coenzyme A in which the sulfhydryl group is acetylated.
Identifier: GO:0006085
Synonyms: acetyl-CoA anabolism; acetyl-CoA biosynthesis; acetyl-CoA formation; acetyl-CoA synthesis
Parent terms: is a acetyl-CoA metabolic process; is a acyl-CoA biosynthetic process
Child terms with annotated genes: pyruvate decarboxylation to acetyl-CoA (4)
Aspect: biological process
Evidence codes: IBA biological aspect of ancestor; IEA electronic annotation; IGI genetic interaction; ISA sequence alignment

Genes annotated directly (3):
- ACS1 (acetate--CoA ligase 1): acts upstream of or within, IEA; ISA PMID:18689527 | involved in, IBA
- ACS2 (acetate--CoA ligase): acts upstream of or within, IGI with SGD:S000004143 PMID:18689527; IEA; ISA PMID:18689527 | involved in, IBA
- CAALFM_C305760WA (phosphopantothenate--cysteine ligase): acts upstream of or within, IEA

Further genes annotated to more specific terms (4):
- LAT1 (dihydrolipoyllysine-residue acetyltransferase)
- PDA1 (pyruvate dehydrogenase (acetyl-transferring) subunit E1 alpha)
- PDB1 (pyruvate dehydrogenase (acetyl-transferring) subunit E1 beta)
- PDX1 (Pdx1p)
